Organism: Homo sapiens
Source: Harmonizome dataset GO Biological Process Annotations
Set type: biological process
Association: gene-biological process associations from curated gene annotations
Measurement: association by literature curation

Genes (11):
- ALOX15 (arachidonate 15-lipoxygenase)
- TWIST1 (twist family bHLH transcription factor 1)
- SIRT1 (sirtuin 1)
- PTGIS (prostaglandin I2 synthase)
- LMO3 (LIM domain only 3)
- ASXL1 (ASXL transcriptional regulator 1)
- STARD10 (StAR related lipid transfer domain containing 10)
- PLIN5 (perilipin 5)
- ASXL2 (ASXL transcriptional regulator 2)
- ALOX15B (arachidonate 15-lipoxygenase type B)
- CITED2 (Cbp/p300 interacting transactivator with ED-rich tail 2)

Gene set: regulation of peroxisome proliferator activated receptor signaling pathway
Any process that modulates the frequency, rate or extent of the peroxisome proliferator activated receptor signaling pathway. (Gene Ontology, GO_0035358)
Link: http://amigo.geneontology.org/amigo/term/GO:0035358
